Organism: Homo sapiens
Source: Alliance of Genome Resources disease annotations
Evidence codes: IAGP association of genotype and phenotype

Associated genes (1):
- CYC1 (cytochrome c1): implicated, IAGP

Disease: mitochondrial complex III deficiency nuclear type 6
A mitochondrial complex III deficiency characterized by onset in early childhood of episodic acute lactic acidosis, ketoacidosis, and insulin-responsive hyperglycemia, usually associated with infection and that has material basis in homozygous mutation in the CYC1 gene on chromosome 8q24.
Identifier: DOID:0080115
Synonyms: CYC1-RELATED CONDITION; MC3DN6
Parent terms: is a mitochondrial complex III deficiency
